# Macrophages, Adipose

Organism: Mus musculus
Source: singleCellBase
Tissue: Adipose

Markers, PMID 31428465 (10):
Cd209a, Cd81, Fcna, Fcrl2, Folr2, Gpx5, Lcn8, Lipa, Pld3, Retnla

Markers, PMID 32516575 (2):
- Adgre1 (adhesion G protein-coupled receptor E1)
- Cd14 (CD14 antigen)

Markers, PMID 32755590 (4):
Tyrobp Fcer1g Ccl6 Mxd1

Markers, PMID 32783918 (1):
Cx3cr1

Markers, PMID 33054397 (4):
Zfp120, Itgam, Ptprc, F4

Papers: Netrin-1 Alters Adipose Tissue Macrophage Fate and Function in Obesity | Distinct iNKT Cell Populations Use IFNgamma or ER Stress-Induced IL-10 to Control Adipose Tissue Homeostasis | Single-Cell RNA Profiling Reveals Adipocyte to Macrophage Signaling Sufficient to Enhance Thermogenesis | TREM2 Modulation Remodels the Tumor Myeloid Landscape Enhancing Anti-PD-1 Immunotherapy | KLF4 (Kruppel-Like Factor 4)-Dependent Perivascular Plasticity Contributes to Adipose Tissue inflammation
